# Ivemark syndrome

Organism: Homo sapiens
Source: Enrichr library Rare Diseases AutoRIF ARCHS4 Predictions
Set type: genes associated with a disease
Resource: https://amp.pharm.mssm.edu/geneshot/

Genes (200):
ABCA13 ADGB AFDN AGBL2 AK8 ALDH3B1 ALOX15 ANKRD66 APOBEC4 AQP3 AQP5 ARHGAP39 ARMC3 ATP2C2 BAIAP3 BBOF1 BPIFB1 C11orf16 C11orf97 C1orf87 C6orf118 C7orf57 CABCOCO1 CACNG6 CAPS
CAPSL CCDC146 CCDC17 CCDC187 CCDC190 CCDC33 CCDC40 CCDC78 CD164L2 CDHR3 CDS1 CELSR1 CETN2 CFAP100 CFAP126 CFAP141 CFAP144 CFAP157 CFAP184 CFAP206 CFAP263 CFAP276 CFAP43 CFAP44 CFAP45
CFAP46 CFAP52 CFAP53 CFAP57 CFAP65 CFAP70 CFAP73 CFAP90 CFAP91 CHST9 CIBAR2 CIMAP3 CIMIP1 CIMIP2B CLIC6 CLXN CNGA4 CR392000.1 CRACDL CROCC CROCC2 CXCL17 CYP2B7P CYP2F1 CYP4B1
DCDC2B DNAAF1 DNAAF3 DNAAF8 DNAH1 DNAH10 DNAH11 DNAH12 DNAH2 DNAH3 DNAH5 DNAH6 DNAH7 DNAH9 DNAI1 DNAI2 DNAI3 DNAJA4 DNALI1 DRC1 DRC3 DRC7 DTHD1 DUOX1 DYDC2
DYNLRB2 DZIP1L ECRG4 ECT2L EFHC1 EPHX1 ERICH3 FAM187A FAM216B FAM81B FANK1 FHAD1 FOXJ1 FRMPD2 GAS2L2 GSTA2 HOATZ HYDIN IFT140 IFT172 IQCE KATNIP KIF19 LDLRAD1 LOC102723475
LRRC10B LRRC23 LRRC43 LRRC46 LRRC71 MAP3K19 MAPK15 MARCHF10 MORN5 MS4A8 MSMB MUC15 MUC16 MUC4 NEK10 NHLRC4 NSUN7 NWD1 ODAD1 ODAD2 ODAD3 ODAD4 PIERCE1 PLEKHG7 PLEKHS1
PLXNB2 PRR29 PRRC2B RIBC1 ROPN1L RP1 RP11-467J12.4 RRAD RSPH1 RSPH4A SAXO2 SAXO4 SCGB1A1 SCGB3A1 SLC22A4 SLC44A4 SNTN SPAG17 SPAG6 SPAG8 SPATA18 SPEF1 SPEF2 SRD5A2 STOML3
TEKT1 TEKT2 TEKT4 TMEM190 TMEM231 TPPP3 TRPV4 TSNAXIP1 TSPAN1 TSPAN19 TTC21A TTC29 TTLL9 TUBA4B TUBB4B UBXN10 UNC119B UPF1 VWA3A VWA3B WDR38 WFDC2 WFDC6 ZBBX ZMYND10
